# Lung_Oh10_11genes

Organism: Homo sapiens
Source: GeneSigDB
Tissue: Lung
Study organism: Human
Platform: Agilent Arrays (more than 1)
Source paper: PMID 20338664, Table31

Table 3. Fold-change on cDNA microarray for selected genes

Genes (11):
ANXA1, CASP3, CASP7, COL9A3, CTNNB1, KLF2, LAMC1, MDK, NRAS, RAC1, RECK
